PE(P-16:0/22:0)
Homo sapiens, Harmonizome dataset HMDB Metabolites of Enzymes

Link: http://www.hmdb.ca/metabolites/HMDB11355
Set type: metabolite
Association: protein-metabolite associations by manual literature curation
Measurement: association by literature curation

Genes (30):
- ABHD4 (abhydrolase domain containing 4, N-acyl phospholipase B)
- ATP10A (ATPase phospholipid transporting 10A (putative))
- ATP10B (ATPase phospholipid transporting 10B (putative))
- ATP10D (ATPase phospholipid transporting 10D (putative))
- ATP11A (ATPase phospholipid transporting 11A)
- ATP11B (ATPase phospholipid transporting 11B (putative))
- ATP11C (ATPase phospholipid transporting 11C (ATP11C blood group))
- ATP8A1 (ATPase phospholipid transporting 8A1)
- ATP8A2 (ATPase phospholipid transporting 8A2)
- ATP8B1 (ATPase phospholipid transporting 8B1)
- ATP8B2 (ATPase phospholipid transporting 8B2)
- ATP8B3 (ATPase phospholipid transporting 8B3)
- ATP8B4 (ATPase phospholipid transporting 8B4 (putative))
- ATP9A (ATPase phospholipid transporting 9A)
- CEPT1 (choline/ethanolamine phosphotransferase 1)
- NAPEPLD (N-acyl phosphatidylethanolamine phospholipase D)
- PEBP1 (phosphatidylethanolamine binding protein 1)
- PEBP4 (phosphatidylethanolamine binding protein 4)
- PISD (phosphatidylserine decarboxylase)
- PLD1 (phospholipase D1)
- PLD2 (phospholipase D2)
- PLD3 (phospholipase D family member 3)
- PLD4 (phospholipase D family member 4)
- PLSCR1 (phospholipid scramblase 1)
- PLSCR2 (phospholipid scramblase 2)
- PLSCR3 (phospholipid scramblase 3)
- PLSCR4 (phospholipid scramblase 4)
- PLSCR5 (phospholipid scramblase family member 5)
- PLTP (phospholipid transfer protein)
- SELENOI (selenoprotein I)
